Hypoplastic ilia
Homo sapiens, Human Phenotype Ontology gene annotations

Underdevelopment of the ilium.

Identifier: HP:0000946
Synonyms: Short and small iliac bones; Small iliac bones
Parent terms: is a Abnormal ilium morphology
Child terms with annotated genes: Hypoplastic iliac wing (31); Hypoplastic inferior ilia (4); Hypoplastic iliac body (4); Short iliac bones (3)

Genes with this phenotype in their diseases (26):
- TBX15 (T-box transcription factor 15): Pelviscapular dysplasia (ORPHA:93333, obligate)
- HSPG2 (heparan sulfate proteoglycan 2): Dyssegmental dysplasia, Silverman-Handmaker type (ORPHA:1865, occasional)
- RNU4ATAC (RNA, U4atac small nuclear): microcephalic osteodysplastic primordial dwarfism type I (OMIM:210710)
- IFT81 (intraflagellar transport 81): short-rib thoracic dysplasia 19 with or without polydactyly (OMIM:617895)
- DLK1 (delta like non-canonical Notch ligand 1): Kagami-Ogata syndrome due to paternal uniparental disomy of chromosome 14 (ORPHA:96334, occasional)
- FGFR3 (fibroblast growth factor receptor 3): thanatophoric dysplasia type 2 (OMIM:187601); thanatophoric dysplasia type 1 (OMIM:187600); Thanatophoric dysplasia type 1 (ORPHA:1860, very frequent)
- RMRP (RNA component of mitochondrial RNA processing endoribonuclease): anauxetic dysplasia 1 (OMIM:607095)
- TMEM67 (transmembrane protein 67): RHYNS syndrome (ORPHA:140976, frequent)
- SLC26A2 (solute carrier family 26 member 2): achondrogenesis type IB (OMIM:600972)
- MIR140 (microRNA 140): spondyloepiphyseal dysplasia, nishimura type (OMIM:618618, 1/1)
- COL11A1 (collagen type XI alpha 1 chain): Marshall syndrome (OMIM:154780)
- NKX3-2 (NK3 homeobox 2): spondylo-megaepiphyseal-metaphyseal dysplasia (OMIM:613330)
- FLNA (filamin A): otopalatodigital syndrome type 2 (OMIM:304120)
- MEG3 (maternally expressed 3): Kagami-Ogata syndrome due to paternal uniparental disomy of chromosome 14 (ORPHA:96334, occasional)
- B3GALT6 (beta-1,3-galactosyltransferase 6): B3GALT6-related spondylodysplastic Ehlers-Danlos syndrome (ORPHA:536467, occasional); Ehlers-Danlos syndrome, spondylodysplastic type, 2 (OMIM:615349, 10/10)
- COL11A2 (collagen type XI alpha 2 chain): fibrochondrogenesis 2 (OMIM:614524, 2/2)
- ACP5 (acid phosphatase 5, tartrate resistant): Spondyloenchondrodysplasia (ORPHA:1855, occasional)
- PCYT1A (phosphate cytidylyltransferase 1A, choline): Spondylometaphyseal dysplasia-cone-rod dystrophy syndrome (ORPHA:85167, frequent)
- KAT6B (lysine acetyltransferase 6B): Genitopatellar syndrome (ORPHA:85201, very frequent)
- POLR3A (RNA polymerase III subunit A): Wiedemann-Rautenstrauch syndrome (OMIM:264090); Wiedemann-Rautenstrauch syndrome (ORPHA:3455, occasional)
- SLC35D1 (solute carrier family 35 member D1): Schneckenbecken dysplasia (ORPHA:3144, very frequent)
- DYM (dymeclin): Dyggve-Melchior-Clausen disease (ORPHA:239, frequent)
- COL2A1 (collagen type II alpha 1 chain): Torrance type platyspondylic dysplasia (OMIM:151210, 2/2); spondyloepiphyseal dysplasia Stanescu type (OMIM:616583, 1/3); Achondrogenesis type 2 (ORPHA:93296, frequent)
- RTL1 (retrotransposon Gag like 1): Kagami-Ogata syndrome due to paternal uniparental disomy of chromosome 14 (ORPHA:96334, occasional)
- INPPL1 (inositol polyphosphate phosphatase like 1): Schneckenbecken dysplasia (ORPHA:3144, very frequent)
- RPS19 (ribosomal protein S19): Diamond-Blackfan anemia 1 (OMIM:105650)

Further genes annotated to more specific terms (29):
PCNT, EVC2, FN1, FLNB, WDR19, SMAD4, IHH, EP300, CREBBP, BNIP1, EED, CCBE1, RIPK4, ARSB, POP1, EZH2, HDAC6, LAMA5, ERCC6, CTSK, SOX9, EVC, LIFR, RUNX2, WNT7A,
MAN2B1, COL9A1, TRAPPC2, ERCC8
